U2AF2
Homo sapiens, Harmonizome dataset Pathway Commons Protein-Protein Interactions

U2 small nuclear RNA auxiliary factor 2. U2 auxiliary factor (U2AF), comprised of a large and a small subunit, is a non-snRNP protein required for the binding of U2 snRNP to the pre-mRNA branch site. This gene encodes the U2AF large subunit which contains a sequence-specific RNA-binding region with 3 RNA recognition motifs and an Arg/Ser-rich domain necessary for splicing. The large subunit binds to the polypyrimidine tract of introns early during spliceosome assembly. Multiple transcript variants have been detected for this gene, but the full-length natures of only two have been determined to date. [provided by RefSeq, Jul 2008] (NCBI Entrez Gene Database, 11338)

Link: http://www.ncbi.nlm.nih.gov/gene/11338
Set type: interacting protein
Association: protein-protein associations from low-throughput or high-throughput protein-protein interaction data
Measurement: association by data aggregation

Genes (2034):
A1CF, AAAS, AAK1, AAMP, AARS1, ABCE1, ABCF1, ABCF3, ABT1, ACACA, ACADM, ACAT1, ACIN1, ACLY, ACO2, ACOT9, ACOX1, ACP1, ACSM3, ACTA2, ACTB, ACTBL2, ACTC1, ACTL6A, ACTN1,
ACTN4, ACTR1A, ACTR2, ACTR3, ADAMTSL4, ADD1, ADD3, ADNP, AFDN, AFG2A, AFG2B, AGBL1, AGFG1, AGL, AGO1, AGO2, AHCY, AHNAK, AHSA1, AIFM1, AIMP1, AIMP2, AK2, AKAP1, AKAP8,
AKR7A2, ALB, ALDH18A1, ALDH1B1, ALDH2, ALDH3A2, ALDH9A1, ALDOC, ALKBH2, ALKBH5, ALKBH7, ALMS1, ALYREF, AMPD1, ANAPC1, ANAPC2, ANAPC7, ANK2, ANKFY1, ANKHD1, ANKRD17, ANKRD30B, ANLN, ANXA1, ANXA11,
ANXA2, ANXA4, ANXA7, AP1B1, AP2A1, AP2B1, AP2M1, AP2S1, AP3B1, APBB1, APBB1IP, APEX1, API5, APOBEC3B, APOBEC3C, APOE, APRT, APTX, AQR, ARAP1, ARCN1, ARF1, ARF4, ARF5, ARFGEF2,
ARFIP1, ARG1, ARGLU1, ARHGEF1, ARHGEF2, ARHGEF7, ARID1A, ARID3A, ARID3B, ARL2, ARPC3, ARPC4, ARRB1, ARSB, ASCC2, ASCC3, ASF1A, ASF1B, ASNS, ASPH, ATAD3A, ATF2, ATG16L1, ATG3, ATG4B,
ATG7, ATIC, ATM, ATP1A2, ATP5F1A, ATP5F1B, ATP5F1C, ATP5F1D, ATP5ME, ATP5MG, ATP5PB, ATP5PD, ATP5PO, ATP6V1G2, ATP9A, ATR, ATRX, ATXN1, ATXN2L, AUH, AURKA, AURKB, AZGP1, AZU1, BABAM1,
BAG4, BANF1, BARD1, BAZ1A, BCAS2, BCKDHA, BCL2L2-PABPN1, BCL7C, BCLAF1, BEND7, BID, BLM, BLVRB, BMS1, BOLA2, BPIFC, BRD2, BRD4, BRD7, BRD8, BRI3BP, BRIX1, BTAF1, BUB1, BUB1B,
BUB3, BUD23, BUD31, BYSL, BZW1, BZW2, C18orf32, C19orf53, C1orf116, C1orf35, C1QBP, C8orf33, CACYBP, CAD, CALD1, CALML5, CALR, CAMK2G, CAMSAP3, CAND1, CANX, CAPG, CAPN1, CAPNS1, CAPRIN1,
CAPZA1, CAPZB, CARD10, CARM1, CASP3, CAT, CAVIN1, CAVIN3, CBL, CBR3, CBS, CBX3, CCAR1, CCDC124, CCDC59, CCDC86, CCDC88C, CCNB1, CCNT1, CCT2, CCT3, CCT4, CCT5, CCT6A, CCT7,
CCT8, CD2AP, CDC16, CDC20, CDC23, CDC27, CDC42, CDC5L, CDC73, CDK1, CDK11A, CDK12, CDK2AP1, CDK3, CDK4, CDK9, CDKN2AIP, CDSN, CELF1, CELF2, CENPV, CFAP410, CFL1, CHCHD1, CHCHD3,
CHD1L, CHD3, CHD4, CHD7, CHD8, CHEK1, CHERP, CHIC2, CHLSN, CHMP2A, CHMP4B, CHTF18, CHTOP, CIRBP, CKAP4, CKAP5, CKB, CLASP1, CLASRP, CLIC1, CLINT1, CLP1, CLPB, CLTA, CLTC,
CLTCL1, CMAS, CMSS1, CMYA5, CNBP, CNN3, CNOT1, CNOT10, CNOT12, CNOT3, CNP, COA6, COASY, COBLL1, COL17A1, COLGALT1, COPA, COPB1, COPB2, COPG1, COPG2, COPS3, COPS5, COPS6, CORO1C,
COX7A2L, COXFA4, CPAP, CPNE3, CPSF1, CPSF2, CPSF3, CPSF4, CPSF6, CPSF7, CPT1A, CRCP, CRKL, CRYBG1, CSDE1, CSE1L, CSK, CSNK1A1, CSNK1D, CSNK2B, CSTA, CSTB, CSTF1, CSTF2, CSTF3,
CTCF, CTNNA1, CTNNB1, CTNND1, CTPS1, CTSA, CTSD, CTSG, CTSH, CTTN, CUL1, CUL3, CUL5, CUL9, CWC15, CWF19L1, CWF19L2, CYCS, CYP2C8, CYP4Z2P, DAP3, DARS1, DARS2, DAZAP1, DBN1,
DBR1, DCAF7, DCD, DCTN1, DCTN2, DDB1, DDB2, DDOST, DDRGK1, DDX1, DDX17, DDX18, DDX19A, DDX19B, DDX21, DDX23, DDX24, DDX27, DDX28, DDX39A, DDX39B, DDX3X, DDX3Y, DDX41, DDX42,
DDX46, DDX47, DDX5, DDX50, DDX54, DDX55, DDX56, DDX6, DECR1, DECR2, DEK, DEPDC7, DGAT2L7P, DGKA, DHCR24, DHRS2, DHX15, DHX16, DHX30, DHX36, DHX38, DHX57, DHX8, DHX9, DIAPH1,
DIAPH3, DIDO1, DIMT1, DIS3, DIS3L2, DKC1, DLAT, DLD, DLST, DMAP1, DNAAF4, DNAH1, DNAH2, DNAJA1, DNAJA2, DNAJB1, DNAJB11, DNAJC10, DNAJC13, DNAJC7, DNAJC9, DNM1L, DNM2, DNMT1, DOCK1,
DOCK2, DOCK5, DOCK8, DOCK9, DOK1, DOK7, DPF2, DPPA2, DPY30, DRG1, DROSHA, DSC2, DSG1, DSG4, DSP, DTYMK, DUS3L, DUT, DVL2, DYNC1H1, DYNC1LI1, DYNC1LI2, DYRK1A, EBNA1BP2, ECH1,
ECT2, EDC4, EED, EEF1A1, EEF1A2, EEF1B2, EEF1D, EEF1E1, EEF1G, EEF2, EEFSEC, EFTUD2, EHD1, EHD4, EHHADH, EHMT1, EIF2AK2, EIF2B4, EIF2D, EIF2S1, EIF2S2, EIF2S3, EIF3A, EIF3B, EIF3C,
EIF3D, EIF3E, EIF3F, EIF3G, EIF3H, EIF3I, EIF3K, EIF3L, EIF3M, EIF4A1, EIF4A2, EIF4A3, EIF4B, EIF4E, EIF4G1, EIF4G2, EIF4G3, EIF4H, EIF5A, EIF5A2, EIF5B, EIF6, ELAVL1, ELF2, ELP1,
EMD, EMG1, EML4, ENAH, ENO1, ENO2, EP400, EPB41, EPB41L1, EPB41L2, EPB41L3, EPB41L5, EPDR1, EPN1, EPPK1, EPRS1, EPS15, EPS15L1, EPS8L2, ERAL1, ERBIN, ERCC1, ERCC6L, ERH, ERI1,
ERLIN1, ESD, ESF1, ESR1, ESRP2, ESYT1, ESYT2, ETF1, ETV6, EWSR1, EXOC1, EXOC2, EXOC3, EXOC4, EXOC5, EXOC7, EXOSC1, EXOSC10, EXOSC2, EXOSC3, EXOSC4, EXOSC5, EXOSC6, EXOSC7, EXOSC9,
EZH2, EZR, F7, FAF1, FAM120A, FAM91A1, FANCD2, FANCI, FAR1, FARP1, FARSB, FAS, FASN, FASTKD2, FAU, FBL, FEN1, FERMT1, FERMT3, FGFBP1, FHOD1, FIP1L1, FKBP4, FLCN, FLG,
FLG2, FLNA, FLNB, FLNC, FLOT1, FMR1, FN1, FNIP1, FOXK1, FOXK2, FSCN1, FTO, FTSJ1, FTSJ3, FUBP1, FUBP3, FUS, FXR1, FYCO1, FYTTD1, G3BP1, G3BP2, GABARAP, GABARAPL1, GABARAPL2,
GALK1, GANAB, GAPDH, GAR1, GARS1, GART, GATAD2A, GATAD2B, GCN1, GEMIN2, GEMIN4, GEMIN5, GEMIN6, GFAP, GGH, GH1, GIGYF2, GLA, GLIS2, GLO1, GLRX3, GLUD1, GLYR1, GM2A, GMPPA,
GMPS, GNA14, GNAI3, GNAS, GNB1, GNB1L, GNB2, GNB3, GNB4, GNL2, GNL3, GOLGA2, GOLGA7, GOLGB1, GP1BB, GPATCH4, GPC4, GPC6, GPI, GPKOW, GPS2, GPSM2, GRB2, GRB7, GRSF1,
GRWD1, GSDME, GSN, GSPT1, GSTK1, GSTP1, GTF2B, GTF2E1, GTF2E2, GTF2I, GTF3C1, GTF3C2, GTF3C3, GTF3C4, GTF3C5, GTPBP1, GTPBP10, GTPBP4, GUCY2F, GUF1, GULP1, GVINP1, GYG1, GYS1, H1-0,
H1-1, H1-10, H1-2, H1-3, H1-4, H1-5, H2AC4, H2AX, H2AZ2, H2BC1, H2BC13, H2BC21, H3-3A, H3-4, H4C6, HACD3, HADHA, HADHB, HARS1, HARS2, HAT1, HAUS7, HBA2, HBE1, HBG1,
HBG2, HBS1L, HBZ, HCFC1, HDAC1, HDAC2, HDGF, HDLBP, HEATR1, HELLS, HERC2, HEXIM1, HEXIM2, HIC2, HIP1, HIP1R, HIRA, HK2, HKDC1, HLA-B, HLA-DMA, HLTF, HMGA1, HMGA2, HMGB1,
HMGB2, HMGB3, HNF4A, HNRNPA0, HNRNPA1, HNRNPA1L2, HNRNPA2B1, HNRNPA3, HNRNPAB, HNRNPC, HNRNPCL1, HNRNPD, HNRNPDL, HNRNPF, HNRNPH1, HNRNPH2, HNRNPH3, HNRNPK, HNRNPL, HNRNPLL, HNRNPM, HNRNPR, HNRNPU, HNRNPUL1, HNRNPUL2,
HP1BP3, HPRT1, HPSE, HS2ST1, HSD17B10, HSD17B4, HSDL2, HSP90AA1, HSP90AA2P, HSP90AB1, HSP90AB2P, HSP90B1, HSPA12A, HSPA1B, HSPA1L, HSPA4, HSPA4L, HSPA5, HSPA6, HSPA7, HSPA8, HSPA9, HSPB1, HSPD1, HSPE1,
HSPH1, HTATSF1, HUWE1, HYOU1, IARS1, IFI16, IGF2BP1, IGF2BP2, IGF2BP3, IGF2R, IGHG1, IGHG2, IGHM, IGKV1-5, IK, IL7R, ILF2, ILF3, ILK, IMMT, IMP3, IMPDH2, INPPL1, INTS1, INTS12,
INTS13, INTS3, INTS6, INTS8, IPO5, IPO7, IPO9, IQGAP1, IQSEC1, IRGQ, IRS1, ISG20L2, IST1, ITGA4, ITGA5, ITGB1, ITGB4, ITPK1, ITSN2, JUP, KANSL1, KARS1, KBTBD6, KCNAB1, KCNAB2,
KCNH2, KCTD12, KDM1A, KEAP1, KHDC4, KHDRBS1, KHDRBS3, KHSRP, KIDINS220, KIF11, KIF21A, KIF27, KIF2A, KIF2C, KIF4A, KIFBP, KIFC1, KLF5, KLHL12, KMT2D, KNL1, KPNA1, KPNA2, KPNB1, KRT1,
KRT10, KRT13, KRT14, KRT16, KRT17, KRT18, KRT19, KRT2, KRT24, KRT3, KRT31, KRT33B, KRT35, KRT4, KRT5, KRT6A, KRT6B, KRT6C, KRT71, KRT75, KRT76, KRT77, KRT78, KRT8, KRT80,
KRT82, KRT85, KRT9, KTI12, KYAT3, LACTB, LAD1, LAMA5, LANCL1, LARP1, LARP4, LARP4B, LARP7, LARS1, LAS1L, LDHA, LDHB, LDLRAP1, LEMD3, LENG9, LETM2, LGALS1, LGALS3BP, LGALS7B, LGMN,
LIG3, LIMS1, LIN28B, LIN7A, LIN7C, LLGL1, LLGL2, LLPH, LMNA, LMNB1, LMO7, LONP1, LRCH1, LRPPRC, LRRC1, LRRC15, LRRC40, LRRC47, LRRC59, LRWD1, LSG1, LSM1, LSM12, LSM14A, LSM14B,
LSM2, LSM3, LSM4, LSM6, LSM7, LUC7L, LUC7L2, LUC7L3, LURAP1, LUZP2, LYAR, LYPLA1, LYZ, MACF1, MACROD1, MACROH2A1, MAD1L1, MAGED2, MAGEE2, MAGOH, MAGT1, MAP1A, MAP1B, MAP1LC3B, MAP1S,
MAP2K2, MAP2K3, MAP2K4, MAP2K7, MAP4, MAP4K4, MAP7, MAPK1, MAPKAPK2, MARCKS, MARCKSL1, MARK2, MARK3, MARS1, MATR3, MBD3, MBNL1, MCCC2, MCM2, MCM3, MCM4, MCM5, MCM6, MCM7, MDH2,
MDN1, ME2, MED1, MED12, MED12L, MED16, MED4, MELK, MEMO1, METTL1, METTL13, METTL16, METTL17, MFN2, MGME1, MICU1, MICU2, MIDEAS, MIF, MKI67, MLH1, MLKL, MMP2, MNDA, MOGS,
MORF4L1, MORF4L2, MOV10, MPG, MPHOSPH10, MPO, MPP2, MRE11, MRM1, MRPL11, MRPL12, MRPL15, MRPL16, MRPL18, MRPL19, MRPL22, MRPL40, MRPL41, MRPL48, MRPL9, MRPS11, MRPS12, MRPS14, MRPS15, MRPS16,
MRPS17, MRPS18B, MRPS18C, MRPS2, MRPS23, MRPS26, MRPS27, MRPS28, MRPS31, MRPS34, MRPS35, MRPS7, MRPS9, MRTO4, MSH2, MSH3, MSH6, MSI2, MSN, MTA2, MTA3, MTCH1, MTDH, MTFMT, MTHFD1,
MTHFD1L, MTPN, MTREX, MUC1, MVP, MYBBP1A, MYH10, MYH14, MYH9, MYL4, MYL6, MYL6B, MYO15B, MYO18A, MYO1B, MYO1C, MYO6, NAA15, NAA38, NACA, NACC1, NAP1L1, NAP1L4, NAPA, NARS1,
NARS2, NAT10, NBN, NBR1, NCAPD2, NCAPD3, NCAPG, NCAPH, NCBP1, NCCRP1, NCOA7, NCOR1, NCOR2, NDC80, NDUFA2, NDUFS1, NDUFS3, NEDD4, NEK9, NELFA, NELFB, NELFCD, NELFE, NF1, NFATC2IP,
NFIC, NFKB1, NFKB2, NHERF2, NIBAN2, NIF3L1, NIP7, NIPBL, NIPSNAP1, NIPSNAP2, NKRF, NME1, NME2, NMT1, NOA1, NOB1, NOC2L, NOC3L, NOC4L, NOLC1, NOM1, NONO, NOP14, NOP16, NOP2,
NOP53, NOP56, NOP58, NOP9, NPLOC4, NPM1, NQO1, NR2C2, NR2F2, NR2F6, NRF1, NRG1, NSF, NSMAF, NSRP1, NSUN2, NSUN4, NSUN5, NTPCR, NUCLEOLIN, NUDC, NUDT1, NUDT16, NUDT16L1, NUDT21,
NUF2, NUFIP2, NUMA1, NUP107, NUP133, NUP153, NUP155, NUP160, NUP188, NUP205, NUP210, NUP214, NUP35, NUP37, NUP42, NUP43, NUP50, NUP54, NUP58, NUP62, NUP85, NUP88, NUP93, NUP98, NUSAP1,
NXF1, OLA1, OPA1, ORC2, ORC3, OXSR1, P4HB, PABPC1, PABPC4, PABPN1, PACS1, PAFAH1B3, PAICS, PAIP2, PAK1, PAK4, PARP1, PARP2, PARP4, PARVA, PARVB, PATL1, PATZ1, PAXIP1, PBRM1,
PBXIP1, PCBD1, PCBP1, PCBP2, PCF11, PCID2, PCM1, PCMT1, PCNA, PCNT, PDCD10, PDCD6, PDCD6IP, PDF, PDHA1, PDHB, PDIA3, PDIA6, PDLIM7, PDXK, PEBP1, PECR, PEF1, PEG10, PEG3,
PELO, PELP1, PES1, PFDN2, PFKM, PFKP, PFN1, PFN2, PGAM2, PGAM5, PGD, PGK1, PHB1, PHB2, PHF3, PHF5A, PHGDH, PI4KA, PICALM, PIK3R2, PIK3R4, PIN1, PIP, PIP4K2A, PJA1,
PKM, PKN2, PKP1, PKP3, PLCD3, PLEC, PLK1, PLOD1, PLOD3, PLRG1, PLS3, PMVK, PNKP, PNN, PNO1, PNP, PNPLA6, POC1A, POF1B, POFUT2, POGZ, POLB, POLD1, POLD2, POLD3,
POLDIP3, POLE, POLG, POLG2, POLR1A, POLR1C, POLR1G, POLR2A, POLR2B, POLR2C, POLR2D, POLR2E, POLR2H, POLR2I, POLR3A, POLR3B, POLR3C, POLR3D, POLR3E, POLR3F, POLRMT, POM121, POP1, POP4, POP5,
PPA1, PPFIA1, PPIA, PPID, PPIG, PPIH, PPIL1, PPIL4, PPM1D, PPP1CA, PPP1CB, PPP1CC, PPP1R10, PPP2CA, PPP2R1A, PPP2R1B, PPP2R2B, PPP3CB, PPT1, PRCC, PRDX1, PRDX2, PRDX3, PRDX4, PRDX6,
PRH2, PRKAA1, PRKAG1, PRKCI, PRKCZ, PRKDC, PRMT1, PRMT5, PRP4K, PRPF19, PRPF3, PRPF31, PRPF38B, PRPF39, PRPF4, PRPF40A, PRPF6, PRPF8, PRPH, PRRC2A, PRRC2C, PSIP1, PSMA1, PSMA3, PSMA4,
PSMA5, PSMA6, PSMA7, PSMB1, PSMB2, PSMB5, PSMB6, PSMC1, PSMC2, PSMC3, PSMC4, PSMC5, PSMC6, PSMD1, PSMD11, PSMD12, PSMD13, PSMD2, PSMD3, PSMD9, PSME3, PSPC1, PSTPIP2, PTBP1, PTBP2,
PTBP3, PTCD1, PTCD3, PTGES3, PTPN11, PTPN23, PTPN6, PTRH2, PUF60, PUM1, PUM2, PUM3, PURA, PUS1, PUS7, PUS7L, PWP1, PYCR1, PYCR3, PYGL, QARS, QKI, QPCT, RAB10, RAB11FIP5,
RAB15, RAB1A, RAB33B, RAB35, RAB39A, RAB3GAP2, RAB5C, RAB7A, RAC1, RAC2, RACGAP1, RACK1, RAD18, RAD21, RAD50, RAE1, RALY, RAMAC, RAN, RANBP1, RANBP2, RANBP6, RANGAP1, RAP1B, RAP2B,
RARS1, RARS2, RASAL3, RASSF5, RAVER1, RBBP4, RBBP5, RBBP6, RBBP7, RBFOX2, RBM10, RBM12, RBM14, RBM15, RBM17, RBM19, RBM22, RBM26, RBM27, RBM28, RBM3, RBM34, RBM39, RBM4, RBM42,
RBM45, RBM4B, RBM5, RBM7, RBM8A, RBMS1, RBMX, RBMXL2, RCBTB1, RCC1, RCC2, RCN2, RCOR1, RDX, RECQL, RFC1, RFC2, RFC3, RFC4, RFC5, RFX1, RFX5, RIF1, RIN1, RING1,
RIOK1, RNASE3, RNASEH1, RNF130, RNF17, RNF2, RNF32-DT, RNMT, RNPS1, RO60, ROCK2, RPA1, RPF2, RPL10, RPL10A, RPL10L, RPL11, RPL12, RPL13, RPL13A, RPL14, RPL15, RPL17, RPL18, RPL18A,
RPL19, RPL21, RPL22, RPL23, RPL23A, RPL24, RPL26, RPL26L1, RPL27, RPL27A, RPL28, RPL29, RPL3, RPL30, RPL31, RPL32, RPL34, RPL35, RPL35A, RPL36, RPL36A, RPL36AL, RPL37, RPL37A, RPL38,
RPL4, RPL5, RPL6, RPL7, RPL7A, RPL7L1, RPL8, RPLP0, RPLP1, RPLP2, RPN1, RPN2, RPP30, RPP38, RPS10, RPS11, RPS12, RPS13, RPS14, RPS15, RPS15A, RPS16, RPS17, RPS18, RPS19,
RPS19BP1, RPS2, RPS20, RPS21, RPS23, RPS24, RPS25, RPS26, RPS27, RPS28, RPS29, RPS3, RPS3A, RPS4X, RPS4Y1, RPS4Y2, RPS5, RPS6, RPS6KA4, RPS6KB2, RPS7, RPS8, RPS9, RPSA, RPTN,
RPUSD2, RRP1, RRP12, RRP1B, RRP7A, RRS1, RSL1D1, RTCA, RTCB, RTRAF, RUVBL1, RUVBL2, RXRB, S100A10, S100A11, S100A16, S100A7, S100A8, S100A9, SACK1G, SAFB, SAFB2, SAMHD1, SAP18, SAP30BP,
SAR1B, SARS1, SART1, SART3, SCAF11, SCAF4, SCAF8, SCAP, SCRIB, SCYL2, SDAD1, SDCBP, SDHA, SDHB, SEC23A, SEC23B, SEC24A, SEC24B, SEC24C, SEC31A, SEC31B, SEC61B, SEH1L, SENP3, SEPTIN2,
SEPTIN7, SEPTIN9, SERBP1, SERPINB13, SERPINB2, SERPINB3, SERPINB4, SERPINH1, SETX, SF1, SF3A1, SF3A2, SF3A3, SF3B1, SF3B2, SF3B3, SF3B4, SF3B5, SFI1, SFN, SFPQ, SGPL1, SH3RF2, SHC1, SHMT1,
SHMT2, SHOC2, SHROOM3, SIK3, SIN3A, SIRT7, SKI, SKIL, SLC16A1, SLC1A3, SLC25A12, SLC25A13, SLC25A3, SLC25A5, SLC25A6, SLC27A2, SLC2A1, SLC3A2, SLIRP, SLK, SLTM, SLX9, SMAD2, SMAD3, SMAD4,
SMAD5, SMARCA2, SMARCA4, SMARCA5, SMARCAD1, SMARCAL1, SMARCB1, SMARCC1, SMARCC2, SMARCD1, SMARCE1, SMC1A, SMC2, SMC3, SMC4, SMCHD1, SMN2, SMU1, SMURF2, SNAPC4, SND1, SNRNP200, SNRNP27, SNRNP40, SNRNP70,
SNRPA, SNRPA1, SNRPB, SNRPB2, SNRPC, SNRPD1, SNRPD2, SNRPD3, SNRPE, SNRPF, SNRPG, SNRPN, SNU13, SNUPN, SNW1, SNX12, SNX2, SNX3, SON, SOX15, SPATS2L, SPECC1L, SPEN, SPTAN1, SPTBN1,
SQOR, SQSTM1, SREK1, SRM, SRP14, SRP19, SRP54, SRP68, SRP72, SRP9, SRPK1, SRPK2, SRPRA, SRPRB, SRRM1, SRRM2, SRRT, SRSF1, SRSF10, SRSF11, SRSF2, SRSF3, SRSF4, SRSF5, SRSF6,
SRSF7, SRSF8, SRSF9, SSB, SSBP1, SSR4, SSRP1, SSUH2, STAB1, STAG1, STAG2, STAT3, STAT5B, STAU1, STBD1, STIP1, STK24, STK3, STK4, STMN1, STOM, STON2, STRAP, STRBP, SUB1,
SUGP1, SUGT1, SUMO1, SUMO2, SUMO3, SUPT16H, SUPT4H1, SUPT5H, SUPV3L1, SUZ12, SYK, SYMPK, SYNCRIP, SYNE1, TAF12, TAF15, TAF5L, TAF9, TAGLN2, TANC2, TAOK1, TARDBP, TARS1, TARS2, TBC1D15,
TBC1D2B, TBL1XR1, TBL2, TBP, TCEA1, TCERG1, TCOF1, TCP1, TDRD5, TECR, TEFM, TENM3, TERF1, TERF2, TEX10, TF, TFAM, TFB2M, TFG, TFPI, TFRC, TGM1, TGM3, THAP1, THAP11,
THBS1, THEM6, THOC1, THOC2, THOC6, THRAP3, THUMPD1, TIA1, TIAL1, TIMM13, TIMM50, TJP1, TJP2, TLN1, TLN2, TMC1, TMED10, TMEM109, TMEM160, TMEM214, TMOD3, TMPO, TNFAIP2, TNPO1, TNRC6B,
TOMM34, TOP1, TOP2A, TOP2B, TOX4, TP53, TPI1, TPM3, TPR, TPX2, TRA2A, TRA2B, TRAP1, TRIM21, TRIM25, TRIM28, TRIM29, TRIM45, TRIM56, TRIP12, TRIP13, TRMT112, TRMT1L, TRMT2A, TRMT6,
TRMT61A, TRMT61B, TRRAP, TRUB1, TSG101, TSLIG2, TSLIG3A, TSLIG3B, TSLIG3C, TSN, TSR1, TSR2, TTBK2, TTC9C, TTK, TTLL12, TTN, TUBA1C, TUBA3E, TUBA4A, TUBB, TUBB1, TUBB2A, TUBB3, TUBB4B,
TUBB6, TUBG1, TUBGCP2, TUBGCP3, TUBGCP4, TUFM, TUT4, TWF1, TXN, U2AF1, U2SURP, UBA5, UBA52, UBAP2L, UBB, UBC, UBE2M, UBE2N, UBE2NL, UBE2Q1, UBE2S, UBL4A, UBL5, UBN1, UBR4,
UBTF, UCHL5, UCK2, UFL1, UHRF1, UMPS, UNC45A, UNC80, UPF1, UPF2, USO1, USP10, USP24, USP39, USP48, USP7, UTP14A, UTP18, UTP23, UTP3, VAMP8, VAPA, VARS1, VARS2, VASP,
VAV2, VCAM1, VCL, VCP, VDAC1, VDAC2, VIM, VPS13D, VPS33A, VPS33B, VPS36, VPS51, VRK1, VSIG8, VTA1, VTN, WAPL, WBP2, WDFY3, WDR11, WDR18, WDR33, WDR36, WDR45B, WDR48,
WDR5, WDR6, WDR62, WDR77, WIZ, WNK1, WRNIP1, WT1, WWP2, XAB2, XPNPEP3, XPO1, XPO5, XPO6, XRCC1, XRCC5, XRCC6, XRN2, YAE1, YARS1, YARS2, YBX1, YBX3, YEATS4, YES1,
YLPM1, YTHDC1, YTHDC2, YTHDF1, YTHDF2, YTHDF3, YWHAB, YWHAE, YWHAG, YWHAQ, YWHAZ, YY1, ZBTB7C, ZC2HC1A, ZC3H11A, ZC3H15, ZC3H4, ZC3HAV1, ZC3HAV1L, ZC3HC1, ZCCHC3, ZCCHC8, ZFP91, ZFR, ZFYVE9,
ZNF207, ZNF326, ZNF510, ZNF512B, ZNF638, ZNF787, ZRANB2, ZRSR2, ZYX
